microRNA set: NONHSAG049079
Species: Homo sapiens
Database: miEAA, NPInter precursor

microRNAs (1):
- hsa-mir-98
